# Basal Cell Of Ureter urothelium - Ureter

Organism: Homo sapiens
Source: Enrichr library HuBMAP ASCTplusB augmented 2022
Set type: marker genes of a cell type
Resource: https://hubmapconsortium.github.io/ccf-asct-reporter/

Genes (103):
- DKK1 (dickkopf Wnt signaling pathway inhibitor 1)
- KRT5 (keratin 5)
- RP11-270B14.1
- RP11-270C12.3
- RP11-270F18.2
- RP11-270L13.1
- RP11-270M14.1
- RP11-271C24.3
- RP11-271K11.1
- RP11-271K11.5
- RP11-271K11.6
- RP11-272G22.1
- RP11-272G22.2
- RP11-272G22.3
- RP11-272J7.6
- RP11-272L13.2
- RP11-272L13.4
- RP11-272M24.2
- RP11-272P10.3
- RP11-273P3.1
- RP11-274B18.3
- RP11-274B21.1
- RP11-274B21.12
- RP11-274B21.13
- RP11-274B21.2
- RP11-274B21.3
- RP11-274B21.4
- RP11-274B21.5
- RP11-274E6.1
- RP11-274E7.1
- RP11-274E7.2
- RP11-274J15.2
- RP11-281B1.2
- RP11-281H11.2
- RP11-281J9.1
- RP11-281O15.2
- RP11-281O15.5
- RP11-281O15.7
- RP11-281P11.1
- RP11-282M16.1
- RP11-282M24.1
- RP11-283C24.2
- RP11-284B18.3
- RP11-284H12.1
- RP11-284L19.1
- RP11-285A15.1
- RP11-285M22.2
- RP11-286B5.1
- RP11-286H14.1
- RP11-286H14.2
- RP11-286H14.4
- RP11-286N22.8
- RP11-287D1.3
- RP11-287F9.1
- RP11-287J9.1
- RP11-288C17.1
- RP11-288C17.3
- RP11-288D15.1
- RP11-288E14.2
- RP11-288G3.3
- RP11-288G3.4
- RP11-288H12.3
- RP11-288K12.1
- RP11-289A15.1
- RP11-289E15.1
- RP11-289I10.2
- RP11-289I10.3
- RP11-289K10.1
- RP11-28B23.1
- RP11-28O3.1
- RP11-28P17.3
- RP11-290D2.5
- RP11-290H9.2
- RP11-290I21.2
- RP11-290L1.4
- RP11-290L1.6
- RP11-290L1.7
- RP11-290L7.3
- RP11-290L7.5
- RP11-290O12.1
- RP11-290P14.2
- RP11-291C6.1
- RP11-291H24.1
- RP11-291L19.1
- RP11-291L22.9
- RP11-291O7.1
- RP11-292B8.2
- RP11-292I17.1
- RP11-292K15.1
- RP11-292K15.2
- RP11-293A21.2
- RP11-293B20.2
- RP11-293B7.1
- RP11-293D9.2
- RP11-293F5.8
- RP11-293G6__B.8
- RP11-293I14.2
- RP11-293K19.1
- RP11-294C11.1
- RP11-294C11.10
- RP11-294C11.11
- RP11-294C11.3
- S100A2 (S100 calcium binding protein A2)
